heparan sulfate N-acetylglucosaminyltransferase activity
Caenorhabditis elegans, Gene Ontology annotations

Catalysis of the reaction: UDP-N-acetyl-D-glucosamine + heparan sulfate = UDP + (N-acetyl-D-glucosaminyl)-heparan sulfate.

Identifier: GO:0042328
Synonyms: heparan sulphate N-acetylglucosaminyltransferase activity
Parent terms: is a acetylglucosaminyltransferase activity
Aspect: molecular function
Evidence codes: IDA direct assay

Genes annotated directly (1):
- rib-2 (Exostosin-like-3 homolog): enables, IDA PMID:11121397
